GO term: positive regulation of ERK5 cascade
Species: Macaca mulatta
Database: Gene Ontology annotations
Description: Any process that activates or increases the frequency, rate or extent of signal transduction mediated by the ERK5 cascade.
Identifier: GO:0070378
Synonyms: positive regulation of BMK cascade; positive regulation of BMK signaling pathway; positive regulation of BMK signalling pathway; positive regulation of BMK1 cascade; positive regulation of ERK5 signaling pathway; positive regulation of MAPK7 cascade
Parent terms: is a positive regulation of MAPK cascade; is a regulation of ERK5 cascade
Regulates: positively regulates ERK5 cascade
Aspect: biological process
Evidence codes: IBA biological aspect of ancestor; IEA electronic annotation

Genes annotated directly (2):
- ALKAL2 (ALK and LTK ligand 2): involved in, IBA; IEA
- ALKAL1 (ALK and LTK ligand 1): involved in, IBA; IEA
